Organism: Homo sapiens
Source: Enrichr library Azimuth 2023
Set type: marker genes of a cell type
Resource: https://azimuth.hubmapconsortium.org/

Genes (9):
- ACKR1 (atypical chemokine receptor 1 (Duffy blood group))
- C7 (complement C7)
- SLCO2A1 (solute carrier organic anion transporter family member 2A1)
- CPE (carboxypeptidase E)
- SELP (selectin P)
- PLA1A (phospholipase A1 member A)
- PRSS23 (serine protease 23)
- LIFR (LIF receptor subunit alpha)
- PTPRB (protein tyrosine phosphatase receptor type B)

Set: Lung v1-L2-Vein
